MP_IMPAIRED_GRANULOCYTE_BACTERICIDAL_ACTIVITY
Mus musculus, MSigDB 2026.2.Mm, Mammalian Phenotype Ontology

inability or reduced ability of neutrophils, eosinophils, or basophils to kill bacteria

Exact source: MP:0005074

Members (8):
Slamf6 G6pc3 Cd47 Plau Pglyrp1 Ncf1 Fcmr Syk
